FLRT3
Homo sapiens, Harmonizome dataset Pathway Commons Protein-Protein Interactions

fibronectin leucine rich transmembrane protein 3. This gene encodes a member of the fibronectin leucine rich transmembrane protein (FLRT) family. FLRTs may function in cell adhesion and/or receptor signalling. Their protein structures resemble small leucine-rich proteoglycans found in the extracellular matrix. This gene is expressed in many tissues. Two alternatively spliced transcript variants encoding the same protein have been described for this gene. [provided by RefSeq, Jul 2010] (NCBI Entrez Gene Database, 23767)

Link: http://www.ncbi.nlm.nih.gov/gene/23767
Set type: interacting protein
Association: protein-protein associations from low-throughput or high-throughput protein-protein interaction data
Measurement: association by data aggregation

Genes (2):
- FGFR1 (fibroblast growth factor receptor 1)
- PHB2 (prohibitin 2)
